# r7 part of basomedial reticular formation

Organism: Mus musculus
Source: Enrichr library Allen Brain Atlas
Set type: genes expressed above or below the brain average in a brain structure
Resource: http://www.brain-map.org/

Up-regulated or higher (301):
Abcc2, Acad8, Acsm5, Adipor2, Agpat3, Aicda, Alx1, Angptl1, Ankrd28, Ankrd35, Ankrd55, Anln, Antkmt, Apcs, Apeh, Apobr, Arhgap28, Armcx5, Art3, Artn, Asah2, Asb14, Asb2, Atp1b4, Atp9b,
Aurka, Avl9, Awat1, Bdkrb2, Bicd1, Bivm, C10ORF2, C1qtnf3, C2cd2, C8ORF74, Capza3, Casp8ap2, Catsper2, Ccdc154, Ccdc38, Ccdc61, Ccnh, Ccr6, Cd320, Cd72, Cd83, Cebpa, Cep57, Cldn22, Clec4d,
Clptm1l, Cnmd, Cnr2, Corin, Cpap, Creb1, Cstb, Ctrl, CXORF21, Cyth2, Dcaf4, Dcdc5, Dennd3, Det1, Dmbt1, Crp, Dmp1, Dmrt3, Dnajb7, Dnajc5b, Dtd1, DUSP13, Edem1, Edil3, Elf4, Elovl1,
Emd, Emilin3, Entpd3, Eppin, Ermp1, ERVFRD-1, Esyt1, Etfrf1, Etv3, Exog, Fam124b, Fam162a, Fam170b, Fbxo33, Fbxw8, Fcf1, Fgf20, Fggy, Fig4, Fignl1, Fiz1, Fmo5, Folr2, Frrs1, Frs3,
Gabra6, Gabrr1, Get4, Ggct, Ghdc, Ghr, Gjb1, Glrx5, Gnpnat1, Gpr141, Gpr37, Grem2, Gtf3a, Gtf3c5, Gyg1, H1f8, Hapln2, Hars1, Hax1, Hcrtr2, Hecw1, Hpx, Hs1bp3, Ifngr1, Iho1,
Ikbkg, Irf7, Isg20, Jkamp, Kcna3, Kcnj8, Kcnk9, Kiss1, Klhl25, Klhl34, Lipa, LOC100129924, Lrp2bp, Lrrc49, Lrrc8a, Lrriq4, Ly86, Ly96, M6pr, Manea, Map2k3, Mapk12, Mast4, Mavs, Mbtps2,
Med8, Mepe, Micos10, Mmaa, Mob3b, Mocs2, Mov10l1, Mrpl35, Mrpl46, Msgn1, Msh6, Msto1, Mtor, Musk, Myh7, Myl12b, Myo1d, Myom3, Ndufaf1, Ndufaf2, Nedd1, Nek9, Nhlrc2, Nhs, Ninl,
Nme5, Nobox, Nop10, Nox1, Nrbp1, Nrg3, Nsun6, Nudt12, Nup62, Nus1, Oasl2, Ofd1, Olig3, Or10c1, Or13a1, Or51d1, Otos, Otx1, Padi1, Palb2, Pam16, Paqr4, Paqr8, Pbx1, Pcyt1a,
Pcyt1b, Pdcd6, Pdcl2, Pdcl3, Pdik1l, Pdlim2, Pdss2, Pdzk1, Pfdn1, Phf20, Phospho2, Pik3r4, Pip4p2, Plaat5, Plcd4, Plxna3, Pnp, Pop7, Ppcs, Ppil1, Ppip5k2, Ppp1r3a, Ppp1r3f, Prdm14, Prpf4,
Psen1, Ptpn18, Rag2, Rasgrp3, Rem1, Rhag, Rnf115, Rnf128, Rras, Rtl5, S100b, Senp5, Serac1, Sfn, Spp1, Sgpp1, Sgsm3, Shox2, SIGLEC8, Slc34a1, Slc35a3, Slc35a4, Slc35h1, Slc38a4, Slc39a13, Slc4a8,
SLCO6A1, Snx22, Snx6, Sox6, Spast, Spint4, Spn, Spon2, Srprb, Steap2, Syde2, Syt3, TAS2R4, TAS2R7, Tbata, Tbc1d15, Tcf19, Tekt4, Tfpi, Thtpa, Thumpd2, Tigd4, Timd4, Tle6, Tll2,
Tmco1, Tmf1, Traf3, Trarg1, Trib3, Trim36, Tshz2, Tssc4, Ttbk2, Ttc34, Ube2v2, Ube3c, Ubqln3, Ufc1, Utp3, Vapb, Vsx2, Yars1, Zc3h6, Zfp112, Zfp341, Zfp639, ZNF665, Zscan29

Down-regulated or lower (300):
Abca12, Acp3, Acss1, Agpat1, Agxt, Ahr, Alox12b, Angel1, Ankrd7, Anpep, Apof, Apoh, Araf, Arhgap45, Arhgef26, Atf7ip, Atp7a, Aup1, B2m, B3gat2, Bloc1s3, Bmp15, C10ORF32, C10ORF90, C11ORF30,
C11ORF54, C11ORF68, C12ORF71, C16ORF46, C17ORF53, C17ORF97, C1ORF194, C1ORF56, C1ORF74, C21ORF2, C2ORF80, C7ORF31, C8g, C9ORF135, C9ORF152, Cacng3, Camk2a, Cbfb, Ccdc110, Ccdc73, Ccnl2, Cd177, Cd70, Cdc40, Cdh26,
Celf2, Chac2, Chd1, Chrng, Chst3, CHST6, Cldn18, Clec10a, CMTM2, Cnksr1, Col1a1, Cox7a1, Cpt1b, Cpxm2, Crygc, Csn2, Ctps2, Ctxn1, Dapk2, Dapl1, Dbf4, Dclre1b, Dek, Dlgap5, Doc2b,
Dolk, Dppa5a, Dpyd, Eef2kmt, Emilin1, Enpp1, Epha2, Erp27, Errfi1, Etv4, F3, FAHD2B, Fam161b, Fam20a, Fam32a, Fam47c, Fancd2, Fbxl8, Fbxo30, Fbxo4, Fbxo43, Fbxw4, Fcamr, Fcmr, Fgd6,
Fgf3, Fgfbp1, Fgfr4, Fmod, Fosb, FUT10, Gata1, Gatd1, Gdpd2, Gimap6, Gpr26, Gpr3, Gpr33, Gpr39, Grap, Grm8, Guca2b, H2az2, Hal, Hey2, Hrh4, Hsd11b2, Hsd17b1, Hsd3b1, Htra4,
Icam2, Icam4, Ido2, Ifi35, Ifna4, Igfbp5, Igsf9, Il18, Il31ra, Il5, Il5ra, Isl2, Itk, Kcne5, Kcnk5, Kctd13, KIAA1024L, KIAA1324, Kif6, Klf11, Klhl28, Kras, Krt80, Lcn12, Lcn2,
Ldlrad3, Lect2, Leng8, Lipm, Lipn, LOC728637, Lrg1, Lrp10, Lrrc2, Lrrc32, Lrrc42, Lrrc66, Lsm1, Lsm5, Lsm6, Lyplal1, Lyrm2, Mad2l1, Mad2l1bp, Mak16, Matn4, Med25, Mei4, Mettl1, Mettl25b,
Mfap2, Mis12, Mmp13, Mnat1, Mpig6b, Mrc1, Ms4a2, Mtfr1, Mtx1, Narf, Neto2, Nme6, Nme8, Nnmt, Nop16, Npepps, Nr1i2, Nrap, Ntn1, Nupr1, Ocel1, Or10p1, Or1n2, Or4b1, Osgep,
P4ha3, Parp10, Pask, Pcdh20, Pcdhgc3, Pdia5, Pirb, Pla2g1b, Plch1, Plekhf1, Plxnc1, Pogk, Pole2, Prex1, Pros1, Prrc1, Ptchd3, Pter, Ptpn13, Ptprz1, Qrfpr, Rad9b, Rangrf, Rarres1, Rbm4b,
Rbm8a, Rbpms, Rfwd3, Rfx4, Rgmb, Rgs13, Rlbp1, Rnf2, Rpe, Rsph14, Sack1a, Scamp4, Scn5a, Sdr16c5, Sec22a, Serinc4, Sh3bp2, Sirpb1a, Slc25a38, Slc28a1, Slc2a8, Slc2a9, Slc30a1, Slc39a4, Slc3a1,
Slc4a1ap, Smc2, Smtnl1, Sobp, Spata4, Spin4, Spmip8, Srsf9, Sult2b1, Svbp, Sys1, Tacc3, Tbc1d10a, Tcea1, Tecpr1, Tekt5, Tex101, Tex13a, Thbs1, Them5, Tia1, Tmem119, Tmem150a, Tmem37, Tmie,
Tom1, TPD52L3, Tprkb, Tram1, Trappc9, Trim47, Troap, Ttc8, Tusc3, Twsg1, U2af2, Uaca, Ucp2, Ugt2b5, Unc13b, Unc5c, Usp30, Wdr38, Wdr83, Whr1, Xpo1, Zfp14, Zfp629, ZNF777, Zpld1
